Sphingosine kinase (SphK)
Therapeutic Target Database, patented-recorded target

Synonyms: SphK

Drugs by highest clinical status
Patented: 2-piperidine thiazole derivative 2 (inhibitor); PMID27539678-Compound-3 (inhibitor); Imidamide derivative 1 (inhibitor); PMID27539678-Compound-4 (inhibitor); 2-piperidine thiazole derivative 1 (inhibitor); Sulfonamide derivative 17 (inhibitor); PMID27539678-Compound-8 (inhibitor)
